PLEKHG1
Homo sapiens, miEAA, miRTarBase mature

microRNAs (2):
hsa-miR-498-5p, hsa-miR-335-5p
